# CBX3 (chromobox 3) (part 4 of 5)

Organism: Homo sapiens
Source: GTRD 20.06
Method: at least one ChIP-seq meta-cluster of the factor in the promoter, -1000 to +100 bp from the transcription start site

Bound genes, continued:
LOC101927344, LOC101927413, LOC101927557, LOC101927609, LOC101927822, LOC101928053, LOC101928087, LOC101928295, LOC101928401, LOC101928565, LOC101928893, LOC101928924, LOC101929130, LOC101929408, LOC101929470, LOC101929566, LOC101929609, LOC102467226, LOC102723324, LOC102723831, LOC102723834, LOC102723971, LOC102724323, LOC102724929, LOC105369147,
LOC105369167, LOC105369306, LOC105369908, LOC105369995, LOC105370024, LOC105370047, LOC105370061, LOC105370103, LOC105370185, LOC105370645, LOC105370769, LOC105370777, LOC105370791, LOC105370993, LOC105371022, LOC105371574, LOC105371773, LOC105371824, LOC105371956, LOC105372041, LOC105372244, LOC105372480, LOC105372969, LOC105373220, LOC105373346,
LOC105373888, LOC105374042, LOC105374655, LOC105374971, LOC105374974, LOC105375358, LOC105375635, LOC105375638, LOC105375743, LOC105375753, LOC105375851, LOC105375875, LOC105375924, LOC105376350, LOC105376429, LOC105376892, LOC105376944, LOC105377329, LOC105378305, LOC105378333, LOC105379327, LOC105379388, LOC107984807, LOC107984851, LOC107984948,
LOC107985122, LOC107985380, LOC107985532, LOC107985792, LOC107986277, LOC107986768, LOC107986951, LOC110467522, LOC112268176, LOC121627959, LOC122526780, LOC124900179, LOC124900192, LOC124900193, LOC124900204, LOC124900209, LOC124900228, LOC124900237, LOC124900240, LOC124900243, LOC124900262, LOC124900270, LOC124900275, LOC124900316, LOC124900321,
LOC124900325, LOC124900349, LOC124900366, LOC124900370, LOC124900379, LOC124900394, LOC124900397, LOC124900414, LOC124900421, LOC124900430, LOC124900435, LOC124900448, LOC124900473, LOC124900551, LOC124900555, LOC124900637, LOC124900886, LOC124901355, LOC124901827, LOC124901858, LOC124901990, LOC124902079, LOC124902108, LOC124902280, LOC124902453,
LOC124902629, LOC124902803, LOC124902819, LOC124902826, LOC124902897, LOC124902940, LOC124903031, LOC124903037, LOC124903098, LOC124903101, LOC124903629, LOC124903667, LOC124903883, LOC124904048, LOC124904522, LOC124904669, LOC124904686, LOC124904767, LOC124904795, LOC124904890, LOC124904965, LOC124904972, LOC124904975, LOC124905012, LOC124905013,
LOC124905119, LOC124905134, LOC124905166, LOC124905169, LOC124905170, LOC124906209, LOC124906348, LOC124906377, LOC124906378, LOC124906551, LOC124906712, LOC124909376, LOC127814295, LOC284788, LOC284798, LOC390332, LOC392145, LOC400622, LOC613206, LOC647132, LOC652549, LOC730338, LOC93429, LOH12CR2, LONP1,
LONP2, LONRF1, LONRF3, LOX, LOXL1, LOXL1-AS1, LPAR1, LPAR2, LPAR6, LPCAT1, LPCAT3, LPCAT4, LPGAT1-AS1, LPO, LPP, LPP-AS2, LRAT, LRATD2, LRBA, LRCH3, LRIF1, LRIG1, LRIG3, LRMDA, LRP10,
LRP12, LRP2BP, LRP4-AS1, LRP5, LRP5L, LRRC14, LRRC2, LRRC27, LRRC28, LRRC34, LRRC34P2, LRRC37A11P, LRRC37A15P, LRRC37A3, LRRC37A5P, LRRC37A6P, LRRC37B, LRRC40, LRRC43, LRRC45, LRRC47, LRRC49, LRRC4C, LRRC51, LRRC56,
LRRC59, LRRC61, LRRC69, LRRC70, LRRC71, LRRC72, LRRC77P, LRRC8B, LRRC8D, LRRD1, LRRFIP2, LRRK2, LRRTM3, LRSAM1, LRWD1, LSAMP-AS1, LSG1, LSM1, LSM10, LSM11, LSM12, LSM14A, LSM2, LSM5, LSM6,
LSP1, LSR, LSS, LST1, LTAP1, LTBP1, LTBP2, LTBP3, LTN1, LTV1, LUARIS, LUC7L, LUC7L2, LUC7L3, LUCAT1, LURAP1, LUZP2, LY6G5C, LY75, LYLDT1, LYN, LYPD5, LYPD6, LYPLA1, LYPLAL1,
LYSMD1, LYSMD2, LYST, LYST-AS1, LYZ, LZIC, LZTFL1, LZTR1, M1AP, M6PR, MACC1, MACC1-OT1, MACF1, MACROD2, MACROH2A1, MAD1L1, MAD2L1BP, MAD2L2, MADCAM1, MADD, MAEA, MAFA, MAFF, MAFG, MAFG-AS1,
MAFK, MAG, MAGEA12, MAGEB1, MAGEB2, MAGEF1, MAGI2, MAGOH, MAGOHB, MAK, MAK16, MALAT1, MALSU1, MAML1, MAML2, MAML3, MAN1A1, MAN1B1, MAN1C1, MAN2A1, MAN2B1, MAN2B2, MAN2C1, MANBA, MANBAL,
MANEA-DT, MANEAL, MANSC1, MAOA, MAP1LC3B, MAP1LC3B2, MAP2, MAP2K1, MAP2K2, MAP2K4, MAP2K5, MAP2K5-DT, MAP2K7, MAP3K11, MAP3K12, MAP3K13, MAP3K14, MAP3K20, MAP3K20-AS1, MAP3K4, MAP3K4-AS1, MAP3K6, MAP3K7, MAP3K7CL, MAP4,
MAP4K2, MAP4K3, MAP4K3-DT, MAP4K4, MAP4K5, MAP6D1, MAP7D1, MAPK1, MAPK10-AS1, MAPK13, MAPK14, MAPK15, MAPK1IP1L, MAPK6, MAPK6-DT, MAPK7, MAPK8, MAPK8IP1, MAPK8IP2, MAPK8IP3, MAPK9, MAPKAP1, MAPKAPK3, MAPKAPK5, MAPKAPK5-AS1,
MAPKBP1, MAPT, MARCHF10, MARCHF11-AS1, MARCHF2, MARCHF3, MARCHF4, MARCHF5, MARCHF6, MARCHF6-DT, MARCHF7, MARCHF8, MARCHF9, MARK1, MARK4, MARS1, MARS2, MARVELD1, MASP1, MAST1, MAST2, MAST3, MAST4, MASTL, MAT1A,
MAT2B, MATCAP1, MATCAP2, MATK, MATN1, MATN2, MATR3, MAU2, MAX, MAZ, MB, MBD1, MBD3, MBD4, MBIP, MBLAC2, MBNL2, MBNL3, MBOAT2, MBOAT4, MBOAT7, MBP, MBTD1, MBTPS1, MBTPS2,
MCAM, MCAT, MCC, MCCC1, MCCC2, MCCD1, MCEE, MCF2L, MCF2L2, MCFD2, MCHR1, MCHR2-AS1, MCL1, MCM10, MCM3AP, MCM3AP-AS1, MCM4, MCM7, MCM8, MCM9, MCMBP, MCOLN1, MCPH1, MCRIP1, MCRIP2,
MCRS1, MCTP1, MCTP2, MCU, MCUB, MDC1, MDGA1, MDGA2, MDH1, MDH2, MDM2, MDM4, MDN1, MDP1, ME3, MEAF6, MEAK7, MECOM, MECR, MED12L, MED13, MED13L, MED14, MED15, MED16,
MED17, MED18, MED23, MED24, MED25, MED27, MED28, MED31, MED4, MED6, MED7, MEF2A, MEF2C, MEF2D, MEG3, MEGF6, MEGF8, MEGF9, MEI4, MEIKIN, MEIOB, MEIOC, MEIS1, MELTF, MELTF-AS1,
MEMO1, MEPCE, MESD, MEST, METAP1, METAP2, Metazoa_SRP, METRN, METRNL, METTL1, METTL14, METTL14-DT, METTL15, METTL18, METTL21A, METTL21EP, METTL23, METTL25, METTL25B, METTL26, METTL27, METTL2A, METTL2B, METTL3, METTL5,
METTL6, METTL8, METTL9, MEX3D, MFAP1, MFAP2, MFAP3, MFF, MFF-DT, MFGE8, MFN1, MFN2, MFSD1, MFSD11, MFSD12, MFSD6, MFSD8, MGA, MGAM, MGAT1, MGAT2, MGAT4C, MGAT5, MGME1, MGRN1,
MGST1, MGST2, MGST3, MIA2, MIA2-AS1, MIA3, MIATNB, MICAL1, MICAL2, MICAL3, MICALL1, MICB, MICOS10, MICOS10-DT, MICU2, MIDN, MIER2, MIF4GD, MIF4GD-DT, MIGA1, MILR1, MIMS1, MINCR, MINDY1, MINDY3,
MINDY4, MINPP1, MIOS, MIPEPP3, MIPOL1, MIR107, MIR1203, MIR1205, MIR1207, MIR1208, MIR1231, MIR124-2HG, MIR1252, MIR1262, MIR1278, MIR1284, MIR1293, MIR1294, MIR1299, MIR1302-3, MIR130AHG, MIR145, MIR1470, MIR148A, MIR148B,
MIR153-1, MIR1538, MIR17HG, MIR181A1, MIR181A2, MIR181B1, MIR193A, MIR194-2HG, MIR196A2, MIR223HG, MIR301A, MIR30E, MIR3124, MIR3135B, MIR3141, MIR3142HG, MIR3143, MIR3150A, MIR3161, MIR3163, MIR3166, MIR3173, MIR3178, MIR3189, MIR32,
MIR342, MIR365BHG, MIR3678, MIR3681HG, MIR373, MIR378D2HG, MIR3912, MIR3913-1, MIR3914-2, MIR3926-2, MIR3928, MIR3939, MIR425, MIR4257, MIR4258, MIR4273, MIR4286, MIR4303, MIR4307HG, MIR4319, MIR4422HG, MIR4425, MIR4429, MIR4458HG, MIR4470,
MIR4472-2, MIR4477A, MIR4483, MIR4487, MIR4490, MIR4491, MIR4492, MIR4495, MIR4497, MIR4503, MIR4512, MIR4514, MIR451B, MIR4521, MIR4527, MIR4530, MIR454, MIR4638, MIR4645, MIR4662A, MIR4664, MIR4665, MIR4666A, MIR4668, MIR4672,
MIR4674, MIR4696, MIR4697HG, MIR4704, MIR4706, MIR4710, MIR4715, MIR4716, MIR4727, MIR4733HG, MIR4740, MIR4766, MIR4773-2, MIR489, MIR5087, MIR5091, MIR5093, MIR512-2, MIR517C, MIR5189, MIR5194, MIR525, MIR548AA2, MIR548AC, MIR548AD,
MIR548AE2, MIR548AL, MIR548AM, MIR548AP, MIR548AW, MIR548N, MIR548T, MIR548X2, MIR548Y, MIR548Z, MIR5588, MIR5590, MIR5687, MIR5689HG, MIR569, MIR5695, MIR5696, MIR5698, MIR5700, MIR5708, MIR589, MIR590, MIR6068, MIR6089, MIR610,
MIR6124, MIR6127, MIR616, MIR618, MIR638, MIR670HG, MIR6715B, MIR6757, MIR6774, MIR6781, MIR6784, MIR6790, MIR6815, MIR6816, MIR6818, MIR6828, MIR6860, MIR6879, MIR7-3, MIR7-3HG, MIR7151, MIR7155, MIR7849, MIR7974, MIR7977,
MIR8059, MIR8068, MIR8078, MIR9-3HG, MIR933, MIRLET7A2, MIRLET7I, MIRLET7IHG, MIS12, MIS18A, MIS18BP1, MITD1, MIX23, MKLN1, MKLN1-AS, MKNK2, MKRN1, MKRN2, MKRN2OS, MKRN3, MKS1, MLEC, MLF1, MLF1-DT, MLH1,
MLH3, MLLT1, MLLT6, MLPH, MLX, MLXIP, MLXIPL, MLYCD, MMADHC, MME, MMP10, MMP16, MMP19, MMP20-AS1, MMP24OS, MMP3, MMRN2, MMS19, MNAT1, MND1, MNS1, MNT, MOB1A, MOB1B, MOB3A,
MOB3C, MOB4, MOCS2, MOCS2-DT, MOCS3, MOGAT1, MOK, MON1B, MON2, MORC1, MORC1-AS1, MORC3, MORF4L1, MORF4L2, MOSPD3, MPG, MPHOSPH10, MPHOSPH10P1, MPHOSPH6, MPHOSPH9, MPI, MPIG6B, MPLKIP, MPND, MPO,
MPP1, MPP2, MPPE1P2, MPPED2, MPRIP, MPZ, MPZL1, MPZL2, MPZL3, MR1, MRAS, MRFAP1, MRGPRG-AS1, MRLN, MRM2, MRNIP, MRNIP-DT, MROH1, MRPL1, MRPL11, MRPL12, MRPL14, MRPL15, MRPL16, MRPL17,
MRPL19, MRPL20, MRPL21, MRPL22, MRPL3, MRPL30, MRPL33, MRPL34, MRPL35, MRPL38, MRPL39, MRPL40, MRPL42, MRPL42P6, MRPL44, MRPL48, MRPL49, MRPL53, MRPL54, MRPL57P6, MRPL58, MRPL9, MRPS10, MRPS12, MRPS14,
MRPS15, MRPS16, MRPS17, MRPS18A, MRPS18C, MRPS21, MRPS22, MRPS23, MRPS24, MRPS25, MRPS27, MRPS30, MRPS30-DT, MRPS31, MRPS31P5, MRPS33, MRPS34, MRPS35, MRPS5, MRPS6, MRRF, MRTFA, MRTFB, MS4A4A, MS4A4E,
MS4A5, MSANTD2P1, MSANTD4, MSC-AS1, MSH3, MSH5, MSH5-SAPCD1, MSI2, MSL1, MSL2, MSL3, MSL3P1, MSMB, MSMO1, MSRA, MSRB3, MSS51, MST1, MSTO1, MSX2, MT-CO1, MT-CYB, MT-ND1, MT-ND2, MT-ND3,
MT-ND4, MT-ND4L, MT-ND5, MT-ND6, MT-RNR1, MT-RNR2, MT-TA, MT-TC, MT-TE, MT-TF, MT-TG, MT-TH, MT-TI, MT-TL1, MT-TL2, MT-TM, MT-TN, MT-TP, MT-TQ, MT-TR, MT-TS2, MT-TT, MT-TV, MT-TW, MT-TY,
MTA1, MTA2, MTA3, MTARC1, MTBP, MTCH2, MTCL2, MTCO1P25, MTCO1P58, MTCO2P12, MTCO3P12, MTCP1, MTCYBP21, MTCYBP27, MTCYBP5, MTDH, MTDHP5, MTERF1, MTERF2, MTERF3, MTERF4, MTF1, MTF2, MTFP1, MTFR1,
MTFR1L, MTFR2, MTG1, MTG2, MTHFD1, MTHFD1L, MTHFD2, MTHFD2L, MTHFD2P1, MTHFD2P7, MTHFS, MTHFSD, MTIF2, MTIF3, MTLN, MTMR10, MTMR11, MTMR14, MTMR2, MTMR4, MTMR8, MTMR9, MTMR9LP, MTND1P5, MTND4P33,
MTND5P11, MTND5P42, MTND5P6, MTND6P21, MTND6P4, MTOR, MTPAP, MTPN, MTR, MTRES1, MTRF1L, MTRFR, MTRR, MTSS2, MTURN, MTUS1, MTUS2, MTX2, MTX3, MUC1, MUC12, MUC13, MUC15, MUC19, MUC22,
MUC4, MUL1, MUS81, MUSK, MVB12A, MVB12B, MVK, MXD1, MXD4, MXI1, MXRA5, MXRA7, MYADM, MYADML2, MYBL1, MYBL2, MYBPC1, MYBPHL, MYCBP2, MYDGF, MYEOV, MYH10, MYH14, MYL2, MYL4,
MYL5, MYL6, MYL6B, MYNN, MYO10, MYO15B, MYO18A, MYO19, MYO1B, MYO1C, MYO1D, MYO1H, MYO3B-AS1, MYO5B, MYO7A, MYOF, MYOM1, MYOM2, MYOZ3, MYPOP, MYRF, MYRFL, MYRIP, MYT1L, MZB1,
MZT1, MZT2A, MZT2B, N4BP1, N4BP2, N4BP2L2, N4BP3, NAA25, NAA30, NAA35, NAA38, NAA50, NAA50P2, NAALADL2, NABP1, NABP2, NACAP10, NACC1, NADK2, NADSYN1, NAE1, NAF1, NAGK, NAGPA, NAIF1,
NALT1, NAMPT, NAMPT-AS1, NANOG, NANP, NAP1L1, NAP1L2, NAP1L5P1, NAPEPLD, NARF, NARF-AS2, NARS1, NARS2, NAT10, NAV2, NAXD, NAXE, NBAS, NBDY, NBEA, NBEAP4, NBN, NBPF1, NBR2, NCAM2,
NCAN, NCAPD3, NCAPG, NCAPG2, NCAPH, NCAPH2, NCBP1, NCBP2, NCBP2AS2, NCBP3, NCCRP1, NCEH1, NCK1, NCKAP1, NCKAP1L, NCKAP5, NCKAP5L, NCOA2, NCOA4, NCOA5, NCOA6, NCOA7, NCOR1, NCOR2, NCR3LG1,
NCSTN, NDC1, NDE1, NDEL1, NDFIP2, NDFIP2-AS1, NDOR1, NDRG1, NDRG3, NDST1, NDST2, NDUFA12, NDUFA13, NDUFA3, NDUFA3P4, NDUFA5, NDUFA6-DT, NDUFAB1, NDUFAF1, NDUFAF2, NDUFAF3, NDUFAF5, NDUFAF6, NDUFAF7, NDUFB10,
NDUFB11, NDUFB2, NDUFB2-AS1, NDUFB3, NDUFB4P1, NDUFB4P12, NDUFB4P3, NDUFB4P9, NDUFB5, NDUFB6, NDUFB7, NDUFB8, NDUFB9, NDUFC1, NDUFC2, NDUFC2-KCTD14, NDUFS2, NDUFS3, NDUFS4, NDUFS6P1, NDUFS7, NDUFV1, NDUFV1-DT, NDUFV2, NDUFV3,
NEAT1, NEBL, NECAB1, NECAB2, NECAB3, NECAP2, NECTIN1, NECTIN2, NECTIN4, NEDD1, NEDD4, NEDD4L, NEFHP1, NEFMP1, NEIL1, NEIL2, NEIL3, NEK10, NEK11, NEK2-DT, NEK3, NEK6, NEK7, NEK8, NELFA,
NELFCD, NELL1, NELL2, NEMF, NEMP2, NEMP2-DT, NENFP3, NEO1, NEPRO-AS1, NES, NET1, NETO2, NEU1, NEU3, NEURL2, NEURL3, NEUROD4, NF1, NF1P6, NFAT5, NFE2, NFE2L1, NFE2L2, NFE4, NFIA,
NFIA-AS1, NFIB, NFIC, NFIX, NFKB2, NFKBIA, NFKBIE, NFKBIL1, NFRKB, NFU1, NFYA, NFYB, NFYC, NGDN, NGLY1, NGRN, NHEJ1, NHERF1, NHLRC1, NHP2, NHSL2, NIBAN1, NIBAN2, NIBAN3, NICN1,
NICOL1, NID2, NIF3L1, NIN, NINJ2-AS1, NIP7, NIPAL1, NIPAL2, NIPAL3, NIPBL, NIPSNAP2, NIPSNAP3B, NIT1, NIT2, NKAIN1, NKAP, NKAPD1, NKAPP1, NKIRAS1, NKIRAS2, NKX3-2, NKX6-3, NLE1, NLGN1, NLGN1-AS1,
NLK, NLN, NLRP1, NLRP12, NLRP3, NLRX1, NMBR, NMD3, NME1, NME1-NME2, NME6, NME7, NME9, NMNAT1, NMNAT2, NMRAL1, NMRAL2P, NMT1, NMT2, NMUR1, NNMT, NNT, NOC2LP1, NOC3L, NOC4L,
NOCT, NOL11, NOL12, NOL3, NOL4L, NOL4L-AS1, NOL4L-DT, NOL7, NOL8, NOL9, NOLC1, NOM1, NOP10, NOP14, NOP16, NOP35P1, NORAD, NOS1AP, NOS3, NOSIP, NOSTRIN, NOTCH1, NOX4, NOX5, NOXA1,
NOXRED1, NPAT, NPC1, NPDC1, NPEPPS, NPHP1, NPHS1, NPIPB2, NPL, NPLOC4, NPM1, NPPB, NPR2, NPR3, NPRL3, NPSR1-AS1, NPTN, NPTX1, NPTX2, NPW, NPY, NPY1R, NQO1, NQO1-AS1, NQO1-DT,
NQO2, NR1D1, NR1H2, NR1H3, NR1H4, NR2C1, NR2C2, NR2F1, NR2F1-AS1, NR2F2, NR2F2-AS1, NR3C1, NR3C1P1, NR4A1, NR4A2, NR5A2, NR6A1, NRAV, NRBF2, NRBP1, NREP, NRF1, NRIP3, NRIP3-DT, NRP1,
NRROS, NRSN1, NRSN2, NRSN2-AS1, NRTN, NRXN1, NRXN2, NRXN3, NSA2, NSD1, NSD2, NSD3, NSFL1C, NSL1, NSMAF, NSMCE1-DT, NSMCE2, NSMCE4A, NSRP1, NSUN5, NSUN6, NT5C, NT5C3B, NT5M, NTAN1,
NTAQ1, NTHL1, NTM, NTM-AS2, NTMT1, NTMT2, NTN3, NTN4, NTPCR, NTRK3-AS1, NUAK2, NUB1, NUBP1, NUCB1, NUCB1-AS1, NUCKS1, NUCLEOLIN, NUDC, NUDCD1, NUDCD3, NUDT1, NUDT13, NUDT16-DT, NUDT16L2P, NUDT18,
NUDT19P5, NUDT4, NUDT5, NUDT6, NUF2, NUFIP1, NUFIP2, NUMA1, NUMBL, NUP107, NUP133, NUP153, NUP155, NUP188, NUP205, NUP210, NUP210P1, NUP214, NUP35, NUP37, NUP42, NUP43, NUP54, NUP58, NUP62,
NUP85, NUP88, NUP93-DT, NUP98, NUS1, NUTF2, NUTF2P6, NUTM1, NVL, NXF1, NXN, NXPH3, NXT2, NYAP2, OAF, OARD1, OAS2, OAT, OAZ1, OAZ3, OBI1, OBSL1, OCA2, OCIAD1, OCLN,
OCRL, ODAD1, ODAD3, ODAD4, ODC1, ODF2, OGA, OGDHL, OGFOD2, OGFOD3, OGG1, OGT, OLA1, OLAH, OLFM1, OLFM2, OLFM3, OLFML1, OLFML2B, OLFML3, OLIG1, OLMALINC, OLR1, OMA1, ONECUT2,
OOSP2, OPA1, OPCML, OPLAH, OPN3, OPRM1, OR10AE3P, OR10G8, OR10J2P, OR10J6P, OR10J8P, OR10J9P, OR10S1, OR11A1, OR1K1, OR1L4, OR1Q1, OR2AP1, OR2B6, OR2M3, OR2M4, OR2Q1P, OR4A18P, OR4A19P, OR4A1P,
OR4A9P, OR4C13, OR4D9, OR4E1, OR4G3P, OR4K12P, OR4K17, OR51B5, OR51C1, OR51E1, OR52L1, OR56B3P, OR5AM1P, OR5B15P, OR5BB1P, OR5K4, OR5M1, OR6C1, OR6C65, OR6C70, OR6M1, OR8A1, OR8D1, OR8D2, OR8J2,
OR8K4P, OR8X1P, ORC2, ORC3, ORC5, ORMDL1, OS9, OSBP2, OSBPL10, OSBPL10-AS1, OSBPL3, OSBPL7, OSBPL8, OSCAR, OSGEP, OSGEPL1, OSGEPL1-AS1, OSGIN1, OST4, OTOA, OTOP2, OTOS, OTUB1, OTUB2, OTUD3,
OTUD7A, OTUD7B, OTULIN, OTULIN-DT, OVOS2P, OXA1L, OXA1L-DT, OXCT1, OXR1, OXSM, OXSR1, P2RX6, P2RY12, P3H2, P3H3, P3H4, P4HA2, P4HA2-AS1, P4HA3, P4HB, P4HTM, PA2G4, PAAF1, PABPC1, PABPC1L,
PABPN1, PACC1, PACRG, PACRGL, PACS1, PACS2, PACSIN1, PACSIN2, PACSIN3, PADI2, PADI4, PAF1, PAFAH1B2, PAFAH1B2P2, PAFAH2, PAGE2B, PAGE4, PAGE5, PAGR1, PAH, PAIP1, PAIP2, PAK1, PAK2, PAK4,
PAK6-AS1, PALB2, PALM, PALM2, PALM2AKAP2, PALS2, PAM, PAN2, PANK1, PAOX, PAPOLA, PAPPA, PAPSS2, PAQR4, PAQR5-DT, PAQR9-AS1, PARAIL, PARD6B, PARG, PARK7, PARL, PARN, PARP1, PARP14, PARP15,
PARP16, PARP2, PARP3, PARP6, PARP9, PARPBP, PASK, PATL1, PAWRP1, PAX6, PAX8, PAX8-AS1, PAXBP1, PBDC1, PBK, PBLD, PBRM1, PBX1, PBX1-AS1, PBX2, PBX3, PBXIP1, PC, PCAT19, PCAT5,
PCAT7, PCBD2, PCBP1-AS1, PCBP2, PCBP2P4, PCBP3, PCCA, PCCB, PCDH1, PCDH12, PCDH17, PCDH9, PCDHA5, PCDHA7, PCDHA8, PCDHB10, PCDHB11, PCDHB2, PCDHB3, PCDHB5, PCDHB6, PCDHB9, PCDHGA10, PCDHGA12, PCDHGA3,
PCDHGA4, PCDHGA5, PCDHGA8, PCDHGA9, PCDHGB1, PCDHGB5, PCDHGB7, PCDHGB8P, PCED1A, PCED1B, PCED1CP, PCF11, PCGEM1, PCGF2, PCGF5, PCID2, PCK1, PCLAF, PCM1, PCMTD2, PCNP, PCNT, PCNX1, PCNX2, PCNX3,
PCSK1, PCSK5, PCSK6, PCSK6-AS1, PCSK9, PCTP, PCYOX1, PCYT1A, PCYT1B, PDCD10, PDCD11, PDCD2, PDCD2L, PDCD2P1, PDCD5, PDCD6, PDCD6IPP2, PDCD7, PDCL, PDE11A, PDE1A, PDE1B, PDE1C, PDE3B, PDE4A,
PDE4C, PDE4D, PDE4DIPP6, PDE5A, PDE6A, PDE6B, PDE6D, PDE7B-AS1, PDE8A, PDF, PDGFD, PDGFRB, PDHB, PDHX, PDIA3, PDIA4, PDIA5, PDIA6, PDK1, PDK1P2, PDK2, PDK4, PDLIM1, PDLIM5, PDLIM7,
PDP1, PDS5A, PDSS1, PDXDC2P-NPIPB14P, PDXK, PDXP-DT, PDZD2, PDZD7, PDZD9, PDZK1, PDZPH1P, PEAK1, PEAK3, PEAR1, PEBP1, PEDS1, PEDS1-UBE2V1, PEG13, PELI1, PELO, PELO-AS1, PENK-AS1, PER3, PES1, PET100,
PET117, PEX1, PEX13, PEX19, PEX2, PEX3, PEX5L, PFDN1P2, PFDN4, PFKFB1, PFKFB3, PFKFB3-AS1, PFKM, PFKP, PFN2, PGAM1, PGAM5, PGAP2, PGBD1, PGBD2, PGBD3P1, PGBD4, PGBD5, PGD, PGGHG,
PGGT1B, PGK1, PGK2, PGLS, PGLS-DT, PGM2, PGM2L1, PGPEP1, PGR, PGRMC2, PGS1, PHACTR1, PHAF1, PHAX, PHB1, PHB2, PHC2, PHC3, PHETA1, PHETA2, PHF1, PHF11, PHF12, PHF14, PHF19,
PHF20, PHF20L1, PHF21A, PHF3, PHKG1P1, PHLDA2, PHLDA3, PHLDB1, PHLDB2, PHLPP1, PHLPP2, PHOSPHO1, PHOSPHO2, PHRF1, PHTF1, PHYH, PHYHD1, PHYHIPL, PI16, PI4K2A, PI4K2B, PI4KA, PI4KB, PIAS1, PIAS3,
PICALM, PIERCE2, PIEZO1, PIF1, PIGA, PIGB, PIGBOS1, PIGC, PIGF, PIGG, PIGH, PIGL, PIGN, PIGO, PIGO-AS1, PIGR, PIGT, PIGV, PIGX, PIGZ, PIH1D1, PIH1D2, PIK3AP1, PIK3C2B, PIK3C3,
PIK3CA, PIK3CB, PIK3CD, PIK3IP1, PIK3R2, PIK3R3, PIM1, PIMREG, PIN4, PINK1, PIP, PIP4K2A, PIP4K2B, PIP4K2C, PIP4P1, PIP4P2, PIP5K1A, PIP5K1B, PIP5KL1, PIPOX, PISD, PITHD1, PITPNA, PITPNM1, PITPNM2,
PITPNM2-AS1, PITPNM3, PITRM1, PITX1, PITX3, PIWIL1, PIWIL2, PIWIL4, PJA2, PKD1L1, PKD1L2, PKD2, PKD2L2, PKIG, PKM, PKMYT1, PKN1, PKN3, PKNOX1, PKP3, PKP4, PLA2G15, PLA2G4A, PLA2G4C, PLA2G6,
PLAAT1, PLAAT3, PLAAT4, PLAC1, PLAC9P1, PLAG1P1, PLAGL2, PLAT, PLBD1, PLBD1-AS1, PLCD1, PLCD3, PLCE1, PLCG1, PLCH1, PLCL1, PLCXD1, PLCXD2, PLD1, PLD3, PLD6, PLEC, PLEK2, PLEKHA2, PLEKHA3,
PLEKHA5, PLEKHA7, PLEKHA8, PLEKHA8P1, PLEKHB1, PLEKHF2, PLEKHG1, PLEKHG2, PLEKHG4, PLEKHG5, PLEKHG7, PLEKHH1, PLEKHH3, PLEKHJ1, PLEKHM1P1, PLEKHM3, PLEKHO1, PLIN3, PLIN5, PLK1, PLK2, PLK3, PLK4, PLLP, PLOD1,
PLOD2, PLPBP, PLPP1, PLPP3, PLPP5, PLPPR1, PLS1, PLSCR1, PLSCR2, PLSCR4, PLTP, PLXDC1, PLXNB1, PLXNC1, PLXND1, PMEL, PMFBP1, PMP2, PMPCA, PMPCB, PMS2CL, PMS2P3, PMS2P4, PNISR, PNKD,
PNN, PNPLA2, PNPLA4, PNPLA6, PNPLA7, PNPLA8, PNPO, PNPT1, POC1B-GALNT4, POC5, PODXL2, POFUT3, POFUT4, POGK, POGLUT2, POGLUT3, POGZ, POLA1, POLA2, POLB, POLD1, POLD2, POLD4, POLDIP3, POLE,
POLE2, POLE3, POLE4, POLG, POLG-DT, POLI, POLK, POLL, POLM, POLN, POLQ, POLR1B, POLR1E, POLR1F, POLR1G, POLR1H, POLR1HASP, POLR2B, POLR2C, POLR2E, POLR2F-AS1, POLR2G, POLR2H, POLR2J, POLR2J4,
POLR2K, POLR2L, POLR2M, POLR3A, POLR3B, POLR3C, POLR3E, POLR3G, POLR3GL, POLR3K, POLRMT, POLRMTP1, POM121, POM121C, POMGNT1, POMGNT2, POMK, POMT2, POP1, POP4, POPDC1, POPDC1-AS1, POPDC2, POR, POT1,
POTEH, POU1F1, POU2F1, POU2F2, POU2F3, POU2F3-AS1, POU3F2, POU5F1, POU5F2, POU6F1, POU6F2, POU6F2-AS1, PPA1, PPA2, PPAN, PPAN-P2RY11, PPARD, PPARGC1B, PPBPP2, PPDPF, PPEF2, PPFIA1, PPFIA2-AS1, PPFIA3, PPFIA4,
PPFIBP1, PPHLN1, PPIA, PPIAP46, PPIB, PPID, PPIE, PPIG, PPIH, PPIL1, PPIL2, PPIL3, PPIL6, PPIP5K2, PPM1A, PPM1B, PPM1D, PPM1F, PPM1G, PPM1H, PPM1K, PPM1L, PPM1M, PPM1N, PPME1,
PPP1CA, PPP1R10P1, PPP1R11, PPP1R12A, PPP1R12A-AS1, PPP1R12B, PPP1R12C, PPP1R13L, PPP1R14A, PPP1R14B, PPP1R14B-AS1, PPP1R15A, PPP1R16A, PPP1R17, PPP1R1A, PPP1R1B, PPP1R1C, PPP1R2, PPP1R26, PPP1R26P1, PPP1R27, PPP1R2B, PPP1R2C, PPP1R36, PPP1R37,
PPP1R3A, PPP1R3B, PPP1R3C, PPP1R42, PPP1R7, PPP1R8, PPP1R9B, PPP2CB, PPP2R2A, PPP2R2B, PPP2R5A, PPP2R5D, PPP2R5E, PPP3CB, PPP3CB-AS1, PPP3CC, PPP3R1, PPP4R1, PPP4R2, PPP4R2P2, PPP4R3A, PPP5C, PPP5D1P, PPP6C, PPP6R1,
PPP6R2, PPP6R3, PPRC1, PPT1, PPT2, PPT2-EGFL8, PRAF2, PRAME, PRAME-AS, PRAMENP, PRC1, PRCC, PRCD, PRCP, PRDM1, PRDM10, PRDM11, PRDM15, PRDM7, PRDM8, PRDX1, PRDX4, PREB, PRECSIT, PRELID2,
PRELID3A, PRELID3B, PRELID3BP11, PREPL, PRICKLE1, PRICKLE3, PRIM1, PRIM2, PRKAA1, PRKAB1, PRKAB2, PRKACA, PRKACB, PRKAG1, PRKAG2, PRKAR1A, PRKAR1B, PRKAR1B-AS1, PRKAR2A, PRKAR2A-AS1, PRKCD, PRKCH, PRKCI, PRKCQ, PRKCSH,
PRKD2, PRKDC, PRKG2-AS1, PRKRIP1, PRLR, PRMT1, PRMT2, PRMT2IP, PRMT3, PRMT5, PRMT7, PROCA1, PROP1, PRORP, PRORSD1P, PROSER2, PROSER2-AS1, PROX1-AS1, PRP4K, PRPF18, PRPF19, PRPF3, PRPF31, PRPF4, PRPF40A,
PRPF40B, PRPF6, PRPH, PRPS2, PRPSAP1, PRPSAP2, PRR11P1, PRR13, PRR14, PRR16, PRR23B, PRR23C, PRR29, PRR3, PRR5, PRR5L, PRRC1, PRRC2A, PRRC2B, PRRC2C, PRRG2, PRRT1, PRRT3, PRRX2-AS1, PRSS1,
PRSS12, PRSS16, PRSS22, PRSS27, PRSS30P, PRSS38, PRUNE1, PRUNE2, PRXL2A, PRXL2B, PSAP, PSAT1, PSCA, PSD2-AS1, PSD3, PSD4, PSEN2, PSKH2, PSMA1, PSMA2, PSMA3-AS1, PSMA4, PSMA6, PSMA8, PSMB1,
PSMB3, PSMB4, PSMB6, PSMB7, PSMB8, PSMB9, PSMC1, PSMC2, PSMC3IP, PSMC5, PSMD1, PSMD11, PSMD12, PSMD14, PSMD14-DT, PSMD2, PSMD4, PSMD5, PSMD6, PSMD7, PSMD7-DT, PSMD8, PSMD9, PSME2P4, PSME3,
PSME3IP1, PSMF1, PSMG2, PSMG3, PSMG3-AS1, PSORS1C1, PSPC1, PSPH, PSPN, PSRC1, PSTK, PSTPIP2, PTBP1, PTBP2, PTBP3, PTCD1, PTCD2, PTCD3, PTCH1, PTDSS1, PTDSS2, PTEN, PTER, PTGDS, PTGES2,
PTGES3, PTGS2, PTH2R, PTHLH, PTK2, PTK2B, PTK7, PTMA, PTMS, PTOV1, PTOV1-AS1, PTP4A1, PTP4A2, PTP4A3, PTPA, PTPN11, PTPN12, PTPN14, PTPN18, PTPN2, PTPN21, PTPN4, PTPN7, PTPRA, PTPRC,
PTPRG-AS1, PTPRH, PTPRJ, PTPRK, PTPRM, PTPRN, PTPRO, PTPRS, PTPRU, PTRH2, PTS, PTTG1, PUF60, PUM1, PUM2, PUM3, PURA, PURB, PURPL, PUS10, PUS3, PUS7, PUS7L, PVT1, PWWP2A,
PXDNL, PXK, PXMP2, PXMP4, PXN, PXN-AS1, PXT1, PXYLP1, PYCARD, PYCR2, PYCR3, PYGM, PYGO2, PYROXD2, PYURF, QDPR, QNG1, QPCTL, QRFP, QRICH1, QRSL1, QRSL1P3, QSOX1, QSOX2, QTGAL,
QTMAN, QTRT2, R3HCC1, R3HDM2, R3HDM2-DT, R3HDM2P1, R3HDML-AS1, RAB11A, RAB11AP1, RAB11FIP1, RAB11FIP2, RAB11FIP3, RAB11FIP5, RAB15, RAB26, RAB27A, RAB2A, RAB2B, RAB30, RAB30-DT, RAB35-AS1, RAB36, RAB37, RAB38, RAB39A,
RAB3C, RAB3D, RAB3GAP2, RAB3IL1, RAB3IP, RAB4A, RAB4A-AS1, RAB4B, RAB5A, RAB5B, RAB5C, RAB5IF, RAB7A, RAB8A, RABAC1, RABEP2, RABEPK, RABGAP1, RABGAP1L, RABGAP1L-DT, RABGEF1, RABGEF1P2, RABGGTA, RABGGTB, RABL2B,
RAC1, RACGAP1, RACK1, RAD21, RAD21-AS1, RAD21L1, RAD23B, RAD50, RAD51B, RAD51C, RAD51D, RAD52, RAD54B, RAD54L, RAD9A, RAD9B, RAE1, RAET1E-AS1, RAET1K, RAF1, RAG1, RAI14, RALA, RALGAPA1, RALGAPB,
RALGDS, RALGPS1, RALGPS2, RAMAC, RAMACL, RAN, RANBP1, RANBP17, RANBP2, RANBP3, RANBP3-DT, RANBP6, RANBP9, RAP1A, RAP1B, RAP1GAP, RAP2B, RAPGEF1, RAPGEF2, RAPGEF3, RAPGEF5, RAPGEF6, RAPGEFL1, RARA, RARS1,
RARS2, RASA2, RASAL2, RASAL2-AS1, RASGEF1A, RASGRF1, RASGRP2, RASGRP3, RASL10B, RASSF1, RASSF4, RASSF5, RASSF8, RAVER1, RAX, RBAK, RBAK-RBAKDN, RBBP4, RBBP5, RBBP6, RBBP7, RBBP8, RBBP9, RBFADN, RBFOX1,
RBFOX2, RBIS, RBKS, RBL1, RBL2, RBM10, RBM12B, RBM12B-AS1, RBM15B, RBM17, RBM18, RBM19, RBM20, RBM28, RBM3, RBM33, RBM33-DT, RBM34, RBM39, RBM42, RBM45, RBM47, RBM48, RBM4B, RBM5,
RBM7, RBMS1, RBMS2, RBMS3, RBMS3-AS2, RBMS3-AS3, RBMXL2, RBPJ, RBPJL, RBSN, RC3H2, RCAN1, RCAN2, RCAN2-DT, RCC1, RCC1L, RCCD1, RCHY1, RCN1, RCOR3, RD3L, RDH10, RDH10-AS1, RDH11, RDH13,
RDM1P5, RDX, RDXP3, RECQL, RECQL5, REDIC1, REEP2, REEP3, REEP5, RELA, RELB, RELCH, RELN, REPIN1-AS1, RERE, RERG, RERGL, RESF1, RETREG2, RETREG3, RETSAT, REV1, REX1BD, REXO2, REXO4,
REXO5, RFC1, RFC2, RFC3, RFC4, RFFL, RFKP6, RFTN1, RFX2, RFX3, RFX4, RFXANK, RGMB, RGMB-AS1, RGR, RGS10, RGS11, RGS14, RGS16, RGS2, RGS20, RGS3, RGS4, RGS5, RGS6,
RGS7BP, RGS9, RGSL1, RHAG, RHBDD1, RHBDD2, RHBDF1, RHBDF2, RHBDL1, RHEB, RHOBTB1, RHOBTB3, RHOC, RHOF, RHOG, RHOT1, RHOT2, RIBC1, RIBC2, RICTOR, RIDA, RIF1, RILP, RILPL2, RIMBP2,
RIMOC1, RIMS1, RIMS2, RIN1, RIN3, RINT1, RIOK2, RIOK3, RIOX2, RIPK4, RIPOR3-AS1, RIPPLY2, RIPPLY3, RITA1, RLF, RLIM, RMC1, RMDN1, RMDN2, RMND1, RMND5A, RMP24, RMP24P1, RMP64, RMRP,
RMST, RN7SK, RN7SKP10, RN7SKP114, RN7SKP115, RN7SKP116, RN7SKP121, RN7SKP140, RN7SKP15, RN7SKP160, RN7SKP168, RN7SKP175, RN7SKP177, RN7SKP181, RN7SKP182, RN7SKP192, RN7SKP241, RN7SKP261, RN7SKP262, RN7SKP270, RN7SKP34, RN7SKP46, RN7SKP53, RN7SKP68, RN7SKP76,
RN7SKP91, RN7SL107P, RN7SL152P, RN7SL15P, RN7SL160P, RN7SL176P, RN7SL215P, RN7SL216P, RN7SL236P, RN7SL251P, RN7SL284P, RN7SL3, RN7SL302P, RN7SL333P, RN7SL344P, RN7SL346P, RN7SL383P, RN7SL39P, RN7SL411P, RN7SL430P, RN7SL444P, RN7SL447P, RN7SL449P, RN7SL473P, RN7SL496P,
RN7SL4P, RN7SL508P, RN7SL510P, RN7SL519P, RN7SL521P, RN7SL606P, RN7SL612P, RN7SL630P, RN7SL636P, RN7SL649P, RN7SL672P, RN7SL680P, RN7SL688P, RN7SL68P, RN7SL698P, RN7SL736P, RN7SL737P, RN7SL738P, RN7SL75P, RN7SL771P, RN7SL77P, RN7SL797P, RN7SL812P, RN7SL824P, RN7SL826P,
RNA5-8SP2, RNA5-8SP5, RNA5S12, RNA5S6, RNA5SP123, RNA5SP124, RNA5SP125, RNA5SP147, RNA5SP151, RNA5SP153, RNA5SP159, RNA5SP182, RNA5SP183, RNA5SP189, RNA5SP190, RNA5SP192, RNA5SP198, RNA5SP21, RNA5SP232, RNA5SP242, RNA5SP243, RNA5SP280, RNA5SP283, RNA5SP287, RNA5SP297,
RNA5SP304, RNA5SP31, RNA5SP321, RNA5SP324, RNA5SP339, RNA5SP360, RNA5SP362, RNA5SP368, RNA5SP378, RNA5SP46, RNA5SP493, RNA5SP528, RNA5SP532, RNA5SP54, RNA5SP60, RNA5SP61, RNA5SP89, RNA5SP95, RNASE4, RNASEH2A, RNASEK, RNASEK-C17orf49, RND3, RNF10, RNF103,
RNF103-CHMP3, RNF111, RNF112, RNF113A, RNF115, RNF123, RNF126, RNF126P1, RNF128, RNF13, RNF130, RNF138, RNF138P2, RNF139, RNF141, RNF145, RNF146, RNF149, RNF166, RNF168, RNF170, RNF175, RNF183, RNF185, RNF187,
RNF19A, RNF19B, RNF2, RNF212, RNF212-DT, RNF212B, RNF213, RNF213-AS1, RNF215, RNF216, RNF216P1, RNF217, RNF220, RNF227, RNF24, RNF25, RNF32, RNF34, RNF38, RNF4, RNF41, RNF43, RNF7, RNFT2, RNH1,
RNMT, RNPC3, RNPC3-DT, RNPEP, RNPEPL1, RNU1-103P, RNU1-104P, RNU1-140P, RNU1-149P, RNU1-19P, RNU1-39P, RNU1-51P, RNU1-5P, RNU1-75P, RNU1-83P, RNU1-98P, RNU11, RNU2-11P, RNU2-14P, RNU2-17P, RNU2-21P, RNU2-23P, RNU2-37P, RNU2-55P, RNU2-63P,
RNU4-1, RNU4-12P, RNU4-16P, RNU4-18P, RNU4-50P, RNU4-66P, RNU4-71P, RNU4-84P, RNU4-85P, RNU4-86P, RNU4-91P, RNU4ATAC, RNU4ATAC18P, RNU4ATAC7P, RNU5A-3P, RNU5A-6P, RNU5A-8P, RNU5B-1, RNU5E-10P, RNU5E-4P, RNU5F-6P, RNU6-1000P, RNU6-1014P, RNU6-1039P, RNU6-104P,
RNU6-1055P, RNU6-1059P, RNU6-1064P, RNU6-1069P, RNU6-1079P, RNU6-1089P, RNU6-1091P, RNU6-1094P, RNU6-1095P, RNU6-1101P, RNU6-1105P, RNU6-1111P, RNU6-1117P, RNU6-1126P, RNU6-1160P, RNU6-1170P, RNU6-1190P, RNU6-1218P, RNU6-1227P, RNU6-1236P, RNU6-1262P, RNU6-1266P, RNU6-1271P, RNU6-1276P, RNU6-1279P,
RNU6-1288P, RNU6-1292P, RNU6-1303P, RNU6-1309P, RNU6-1310P, RNU6-1318P, RNU6-1324P, RNU6-157P, RNU6-169P, RNU6-211P, RNU6-218P, RNU6-220P, RNU6-224P, RNU6-236P, RNU6-239P, RNU6-243P, RNU6-244P, RNU6-270P, RNU6-272P, RNU6-294P, RNU6-296P, RNU6-307P, RNU6-315P, RNU6-324P, RNU6-334P,
RNU6-337P, RNU6-339P, RNU6-341P, RNU6-353P, RNU6-362P, RNU6-365P, RNU6-36P, RNU6-378P, RNU6-400P, RNU6-407P, RNU6-409P, RNU6-42P, RNU6-454P, RNU6-464P, RNU6-487P, RNU6-511P, RNU6-526P, RNU6-535P, RNU6-547P, RNU6-550P, RNU6-620P, RNU6-623P, RNU6-654P, RNU6-662P, RNU6-664P
